GOBP_RESPONSE_TO_HYDROGEN_SULFIDE
Mus musculus, MSigDB 2026.2.Mm, GO biological process

response to hydrogen sulfide

Exact source: GO:1904880

Members (5):
- Pink1 (PTEN induced putative kinase 1)
- Kdr (kinase insert domain protein receptor)
- Prkn (parkin RBR E3 ubiquitin protein ligase)
- Cnga2 (cyclic nucleotide gated channel alpha 2)
- Abcc9 (ATP-binding cassette, sub-family C member 9)
